microRNA set: GO0006182 cgmp biosynthetic process
Species: Mus musculus
Database: miEAA, miRWalk GO mature

microRNAs (3):
- mmu-miR-425-5p
- mmu-miR-9-5p
- mmu-miR-1a-3p
